Organism: Mus musculus (genes given as human orthologs)
Source: Harmonizome dataset ENCODE Transcription Factor Binding Site Profiles
Set type: transcription factor binding site profile
Association: gene-transcription factor binding site profile associations by binding of transcription factor near transcription start site of gene in cell line
Measurement: transcription factor DNA-binding by ChIP-seq

Genes (2163):
A4GNT, AAAS, AARSD1, ABCB6, ABCB9, ABCC10, ABCC2, ABCC4, ABCD1, ABCG1, ABCG2, ABHD16A, ABHD16B, ABI1, ABI2, ABLIM3, ABRAXAS2, ABTB2, ACAA2, ACAD11, ACAT1, ACAT2, ACER2, ACOT1, ACOT8,
ACOX3, ACP6, ACRBP, ACSL4, ACTB, ACTR3B, ACTR8, ACVR2A, ACYP1, ADAM17, ADAMTS10, ADAMTS6, ADAP1, ADAR, ADAT1, ADD3, ADGRG6, ADGRL1, ADK, ADM2, ADO, ADORA2B, ADRA1A, ADSS2, AFF4,
AFTPH, AGA, AGBL5, AGER, AGFG2, AGO1, AGO3, AGPAT4, AHCTF1, AHSA2P, AICDA, AIF1, AIFM1, AIRN, AK3, AK4, AKAP3, AKAP8, AKIRIN2, AKNAD1, AKT2, AKT3, ALDH2, ALDH9A1, ALDOA,
ALG5, ALG9, ALKBH4, ALLC, AMBRA1, AMDHD1, AMHR2, AMIGO1, AMMECR1, ANAPC1, ANAPC5, ANGPTL6, ANKRD13A, ANKRD40, ANKRD54, ANTXR1, ANTXR2, ANXA2, ANXA5, ANXA7, ANXA9, AP1G1, AP1M2, AP1S2, AP3M1,
APLP2, APOC1, APOE, APPL1, AQP8, AQP9, ARAP2, ARCN1, ARHGAP12, ARHGAP15, ARHGAP17, ARHGAP18, ARHGAP21, ARHGAP25, ARHGAP9, ARHGEF11, ARHGEF12, ARHGEF40, ARID4B, ARL15, ARL2, ARL2BP, ARL3, ARL5A, ARL5B,
ARL6IP5, ARMC6, ARMH3, ARPC2, ARPC3, ARPC5L, ARPP19, ARPP21, ARRB2, ARRDC2, ARRDC3, ARRDC5, ART3, AS3MT, ASAP1, ASB4, ASB6, ASB7, ASF1A, ASH2L, ASL, ASRGL1, ASXL1, ASXL2, ATAD2,
ATAD2B, ATAD3A, ATAD5, ATF7IP, ATG16L1, ATG2A, ATG2B, ATG4B, ATL3, ATP13A1, ATP1B2, ATP2A3, ATP2B1, ATP2B4, ATP5F1A, ATP5F1B, ATP5IF1, ATP5MJ, ATP6V0A1, ATP6V0D1, ATP6V0E1, ATP6V1A, ATP6V1B2, ATP6V1E1, ATP7A,
ATP9A, ATRNL1, ATXN1, ATXN2, ATXN3, ATXN7L3, AVEN, AVL9, AZIN2, B3GALT6, B3GNT2, B4GALNT2, B4GALT1, BAG2, BAG4, BANF1, BATF3, BBIP1, BBS5, BCAP31, BCAR1, BCAS2, BCL10, BCL11A, BCL2L1,
BCL7A, BCLAF3, BCORL1, BDP1, BECN1, BEND3, BEX4, BICDL2, BID, BIRC6, BKGD, BLCAP, BLMH, BLOC1S4, BLTP1, BLTP2, BLZF1, BMI1, BNIP3L, BOD1L1, BOLA2, BORCS5, BORCS6, BORCS7, BPNT1,
BPTF, BRAT1, BRCA1, BRPF3, BRWD3, BSG, BTAF1, BTBD19, BTBD7, BTBD8, BTC, BTD, BTF3L4, BTK, BTNL10P, C11orf65, C11orf91, C12orf57, C15orf61, C17orf78, C18orf54, C19orf25, C19orf38, C1GALT1, C1orf116,
C1orf159, C1orf162, C1R, C21orf91, C2CD2L, C2CD5, C2orf76, C5orf15, C5orf22, C6orf141, C6orf47, C6orf89, C7orf25, C9orf78, CA1, CA12, CAB39L, CABIN1, CACNA1F, CAD, CAGE1, CALCOCO1, CALM2, CAMK1D, CAMKK2,
CAMTA1, CAPN11, CAPN12, CAPNS1, CARD6, CARHSP1, CARMIL1, CARMIL3, CASK, CASP7, CASS4, CAST, CATSPER2, CBFB, CBL, CBR1, CBX4, CBX7, CCDC112, CCDC116, CCDC12, CCDC14, CCDC141, CCDC146, CCDC171,
CCDC22, CCDC38, CCDC63, CCDC92, CCDC93, CCDC9B, CCER2, CCIN, CCL2, CCL7, CCND2, CCNF, CCNK, CCPG1, CCR2, CCR4, CCR5, CCSER2, CCT6A, CCT8, CCZ1, CD164, CD180, CD2AP, CD300LD,
CD3D, CD52, CD74, CDC14B, CDC25A, CDC26, CDC42BPA, CDC42BPG, CDC42EP3, CDC42SE2, CDC6, CDC73, CDCA4, CDCA5, CDCP2, CDH12, CDK11B, CDK17, CDK2AP1, CDK5RAP3, CDKAL1, CDKL3, CDKL5, CDKN2C, CDV3,
CDX1, CEBPZ, CECR2, CELF5, CENPP, CEP131, CEP135, CEP164, CEP41, CEP78, CEP85, CFAP141, CFAP298, CFAP36, CFAP418, CFAP53, CFDP1, CFI, CFL2, CFLAR, CGA, CGNL1, CH25H, CHAC2, CHADL,
CHCHD1, CHCHD3, CHD2, CHD3, CHEK1, CHEK2, CHFR, CHI3L1, CHKB, CHN1, CHRAC1, CHRM5, CHRNA10, CHRNB4, CHST11, CHSY1, CIAO2A, CIB1, CIB2, CIDEA, CILK1, CILP, CIRSR, CISD3, CITED4,
CIZ1, CKAP2, CKLF, CKS2, CLASP1, CLASRP, CLCC1, CLCF1, CLCN2, CLCN5, CLDN6, CLEC3B, CLIC4, CLK2, CLK3, CLPTM1, CLSPN, CLSTN3, CLTC, CMAS, CMIP, CMTR1, CNNM3, CNOT3, CNOT6L,
CNP, CNPPD1, CNPY2, CNPY3, CNPY4, CNTN6, COIL, COL7A1, COMMD1, COMMD7, COMMD8, COMT, COMTD1, COPS3, COPS8, COPZ2, COQ5, COTL1, COX6A1, COX6C, COX7A1, COX7B, CPA3, CPEB3, CPT1C,
CRADD, CRB3, CREB3, CREBBP, CREBL2, CREBRF, CRELD1, CREM, CRISP1, CRISP2, CRK, CRNKL1, CROCC, CROT, CRPPA, CRYL1, CSE1L, CSF1R, CSF2RB, CSF2RBP1, CSGALNACT2, CSMD3, CSNK1A1, CSNK1G3, CSNK2A1,
CSRNP1, CTBP2, CTNNA3, CTNND1, CTNS, CTSA, CTSC, CTSL, CTU2, CUX1, CWC15, CXCR4, CXXC1, CYB5R1, CYBC1, CYGB, CYLD, CYP2W1, CYP4X1, CYRIB, CYTH3, CYTH4, D2HGDH, DAGLB, DAND5,
DAP, DAPK1, DAPP1, DAXX, DBI, DBP, DCAF17, DCAF5, DCAKD, DCBLD1, DCK, DCPH1, DCTN6, DDB2, DDIT4, DDR1, DDX19B, DDX20, DDX23, DDX3X, DDX3Y, DDX4, DDX43, DDX55, DDX6,
DEDD, DEF8, DEK, DENND10, DENND1B, DENND2D, DENND4A, DEPDC5, DES, DESI1, DGKA, DGKZ, DHODH, DHRS3, DHX16, DHX34, DHX38, DHX57, DHX58, DHX8, DIMT1, DIO2, DIP2A, DIPK1A, DKKL1,
DLAT, DLGAP5, DMTF1, DMTN, DMXL2, DNAH1, DNAJA1, DNAJC1, DNAJC12, DNAJC14, DNAJC3, DNAJC5G, DNAJC8, DNAL1, DNASE2, DNLZ, DNM2, DNMT1, DNTTIP2, DOK2, DOK3, DOP1A, DOP1B, DORIP1, DPAGT1,
DPCD, DPF2, DPH3, DPH5, DPP8, DPY30, DPYSL2, DPYSL5, DR1, DRC2, DRC8, DRC9, DRG1, DROSHA, DSTYK, DTNB, DTX3, DUS3L, DUSP13B, DUSP23, DYNLL1, DYNLRB1, DYNLT4, DYRK1A, E2F1,
E2F2, E2F6, EBF1, ECH1, ECSIT, ECT2, EDEM1, EDRF1, EED, EEF1AKMT3, EEF1E1, EEF2K, EFCAB9, EFEMP2, EGLN1, EGLN2, EGR2, EGR3, EHBP1, EHMT2, EID1, EIF1, EIF1AD, EIF1AX, EIF3C,
EIF3D, EIF3K, EIF4A3, EIF4E, EIF4EBP1, EIF4G1, EIF4G3, EIF4H, EIF5A, EIF5B, ELANE, ELF3, ELK3, ELL, ELMOD3, ELP2, EMC9, EMG1, EMP1, ENTHD1, ENTREP3, EP400, EPB41L5, EPC1, EPOR,
ERAP1, ERBB3, ERCC6L, ERG28, ERGIC1, ERICH4, ERICH6B, ERLIN2, ERN1, ERV3-1, ESS2, ESYT2, ETS1, ETS2, ETV4, ETV5, EVI5, EXD2, EXOSC1, EXOSC10, EXOSC8, EXT2, EXTL1, EXTL2, EXTL3,
EYA3, FAM111A, FAM117A, FAM117B, FAM131A, FAM13B, FAM156A, FAM171A2, FAM174C, FAM185A, FAM199X, FAM216A, FAM219B, FAM222B, FAM234B, FAM241A, FAM76A, FAM78A, FANCA, FANCD2OS, FANCE, FANCG, FARS2, FBXL16, FBXL22,
FBXO10, FBXO30, FBXO34, FBXO36, FBXO42, FBXO43, FBXO47, FBXO9, FBXW10, FBXW9, FCGR2A, FCHO2, FCHSD2, FDPS, FEM1B, FERRY3, FES, FGD6, FGF11, FGFR1OP2, FHDC1, FHIP1B, FHL3, FIG4, FIGNL1,
FKBP14, FKBP1A, FKBP5, FKBP7, FKBP9, FLI1, FLJ22184, FLNA, FNDC3A, FNDC9, FNIP1, FOCAD, FOSL2, FOXH1, FOXJ3, FOXN2, FOXN3, FOXO1, FOXP4, FOXR1, FRAT1, FRAT2, FRG1, FRS2, FRS3,
FURIN, FUT4, FXN, FXR2, FYB1, FZD7, GABARAPL1, GABARAPL2, GABBR1, GADD45B, GADD45G, GADD45GIP1, GAL3ST2, GAL3ST3, GALNT4, GALNT7, GALR2, GAPVD1, GAREM2, GARIN2, GATA3, GATAD2A, GATAD2B, GATC, GBGT1,
GBP3, GBP6, GBP7, GCH1, GCLC, GDF9, GDI2, GDPGP1, GEMIN2, GEMIN6, GEMIN7, GFI1, GFM1, GFM2, GFPT1, GGA2, GGACT, GGNBP2, GGPS1, GGT5, GGTA1P, GIMAP3P, GIN1, GINS1, GJA3,
GLG1, GLO1, GLUD1, GLYATL3, GM2A, GMEB1, GMFG, GNA13, GNAI3, GNB1L, GNB2, GNB5, GNL3, GNMT, GOLGA3, GOLGA5, GOLM1, GOLPH3, GOLT1B, GOPC, GOT1L1, GOT2, GPAT3, GPATCH11, GPBAR1,
GPKOW, GPN3, GPR155, GPR18, GPR183, GPR19, GPR35, GPR84, GPR85, GPX8, GRAMD1A, GRB2, GRIK4, GRIPAP1, GRM4, GRTP1, GSDMD, GSE1, GSKIP, GSTT2, GTF2E2, GTF2H2, GTF2I, GYPC, H1-8,
H2AC12, H2AC13, H2AC14, H2AC6, H2AZ1, H2BC13, H2BC14, H2BC3, H2BC4, H2BC9, H3C3, H3C6, H3C8, H4C8, HACD3, HACD4, HACL1, HAPLN3, HAPSTR1, HBE1, HBP1, HCAR2, HDAC8, HDGFL2, HDHD5,
HEATR5A, HEATR5B, HEG1, HELB, HELZ, HELZ2, HEMGN, HERC4, HES7, HEXIM2, HIC2, HID1, HIF1A, HINT2, HIP1R, HIPK2, HIPK3, HIRA, HIVEP1, HLA-DOB, HLA-DRA, HLCS, HLX, HMG20B, HMGN5,
HNRNPF, HNRNPH1, HNRNPH3, HNRNPK, HNRNPL, HNRNPU, HNRNPUL1, HNRNPUL2, HOMER1, HOMEZ, HOOK3, HORMAD2, HOTAIR, HOXB8, HOXC5, HOXD8, HPF1, HRH4, HROB, HS6ST1, HSCB, HSD17B10, HSD17B12, HSP90AB1, HSPA13,
HSPA4, HSPB9, HSPBP1, HTRA4, HYAL3, HYI, ICAM5, ID3, IDUA, IER3, IER5L, IFFO1, IFI30, IFI35, IFNA13, IFNA4, IFNAR1, IFRD1, IFRD2, IFT122, IFT80, IHO1, IL13, IL17B, IL18R1,
IL1R2, IL1RAP, IL23A, IL27RA, IL3RA, IL4, IL7, ILF2, ILF3, ILK, IMMP2L, IMMT, IMP3, IMP4, ING3, ING4, INHBC, INIP, INO80, INO80D, INPP4A, INPP5F, INTS13, INTS8, IPO11,
IPO8, IQCE, IRAG2, ISCA1, IST1, ITGA5, ITGB1, ITGB3, ITM2B, ITPA, ITPKA, ITPKB, ITPR3, ITPRID2, ITSN2, IVNS1ABP, IZUMO4, JADE2, JARID2, KANK3, KANSL2, KARS1, KAT2A, KAT2B, KAT6B,
KATNAL2, KBTBD2, KBTBD7, KCNJ10, KCNK6, KCNU1, KCTD10, KCTD3, KDM1B, KDM2B, KDM3A, KDM4A, KDM4B, KDM4D, KDM5A, KGD4, KIAA0319, KIAA0930, KIAA1549, KIAA1755, KIDINS220, KIF11, KIF13B, KIF16B, KIF23,
KIF4A, KIFC1, KIZ, KLF1, KLF5, KLHDC10, KLHL11, KLHL24, KLHL28, KLRG1, KMT5A, KNTC1, KPNA1, KPNA2, KPNA7, KPNB1, KRI1, KRT222, KRTAP22-2, KYAT1, L3HYPDH, L3MBTL3, LAG3, LALBA, LAMP2,
LAMTOR3, LARS2, LAS1L, LBR, LCK, LCLAT1, LCMT2, LCP2, LDB1, LEFTY2, LEMD2, LEO1, LEPROTL1, LETM2, LGALS1, LGALS4, LGI1, LGR5, LIMK2, LINS1, LIPE, LITAF, LLGL1, LMF1, LMF2,
LMO4, LMTK2, LNPEP, LNX2, LPIN2, LPXN, LRCH3, LRIG2, LRMDA, LRP2BP, LRP6, LRPAP1, LRRC1, LRRC14, LRRC3, LRRC43, LRRC46, LRRC49, LRRC58, LRRC73, LRRK1, LRRN4CL, LSG1, LSM1, LSM3,
LST1, LTAP1, LTB4R, LTK, LTO1, LUC7L, LUC7L2, LUZP1, LY6G5B, LY6G5C, LY6G6F, LY96, LYL1, LYN, LYRM4, LYRM7, LYSMD3, LYZL6, LZTFL1, MAD2L1, MAD2L1BP, MADD, MAEA, MAGT1, MANBAL,
MANEA, MAP2K6, MAP2K7, MAP3K12, MAP3K14, MAP3K2, MAP3K3, MAP4K1, MAP4K3, MAPDA, MAPK13, MAPK6, MAPK9, MAPKBP1, MARCHF5, MARCHF7, MARCHF8, MARF1, MARK2, MARVELD1, MAST1, MBD4, MBNL1, MBNL2, MBNL3,
MBTPS1, MBTPS2, MC1R, MCAT, MCCC1, MCM3, MCM3AP, MCMBP, MCOLN3, MCPH1, MCTS1, MDP1, MED11, MED13, MED14, MED18, MED6, MELK, MELTF, MEMO1, METAP2, METTL1, METTL14, METTL17, METTL26,
METTL2A, METTL3, METTL4, METTL8, MEX3C, MEX3D, MFSD2B, MGA, MGARP, MIDN, MIEN1, MIER3, MIF4GD, MIGA2, MILR1, MIMS2, MINDY2, MINDY3, MINK1, MIR132, MIR152, MIR192, MIR194-2, MIR199B, MIR212,
MIR30A, MIR484, MIR568, MIR615, MIR670, MIRLET7G, MITD1, MKKS, MKRN1, MKRN2OS, MLEC, MLF2, MLLT10, MLLT3, MLXIP, MMADHC, MMP14, MMP27, MND1, MNS1, MOB1A, MOB3A, MOB4, MORC3, MORC4,
MORF4L1, MORF4L2, MORN2, MPHOSPH8, MPPE1, MPZL1, MRFAP1, MRGPRE, MRI1, MRPL1, MRPL10, MRPL18, MRPL30, MRPL32, MRPL40, MRPL48, MRPL52, MRPL9, MRPS17, MRPS24, MRPS6, MS4A2, MSH2, MSH5, MSH6,
MSL1, MSL3, MSN, MSRB3, MTA3, MTDH, MTHFS, MTIF3, MTMR12, MTMR6, MXI1, MYADM, MYC, MYDGF, MYH10, MYL12B, MYL6, MYO19, MYO1C, MYO3B, MYO9A, MZF1, N4BP2, NAA16, NAA20,
NAA25, NAA30, NAA50, NAA80, NAAA, NADK, NAGLU, NAMPT, NANOS2, NANP, NAP1L1, NAPA, NASP, NAT10, NAT2, NAT8, NAXE, NBR1, NCAPH2, NCCRP1, NCF1, NCK2, NCKAP1, NCOA1, NCOA3,
NCOA4, NCOR2, NDEL1, NDFIP1, NDFIP2, NDUFA1, NDUFA3, NDUFAF4, NDUFAF7, NDUFB9, NECAP1, NEDD4L, NEIL1, NEK9, NENF, NEU1, NEURL1B, NEURL2, NEURL4, NFAT5, NFIL3, NFX1, NFXL1, NGB, NHP2,
NIBAN2, NICN1, NIN, NIPBL, NIPSNAP2, NKRF, NKTR, NLK, NME2, NME4, NME7, NMNAT3, NMRK1, NMT1, NMT2, NNT, NOB1, NOL10, NOL7, NOL8, NONO, NOP53, NOP58, NOTCH3, NOVA1,
NPEPPS, NPHP1, NPLOC4, NPPA, NPTN, NQO2, NR0B2, NR1D1, NR1H3, NR2F6, NR3C1, NR3C2, NRBF2, NRCAM, NRF1, NRM, NSA2, NSUN4, NSUN6, NTF4, NTMT1, NTN4, NUAK2, NUB1, NUBP2,
NUBPL, NUCKS1, NUDT4, NUFIP2, NUP133, NUP98, NUTF2, NXN, NXNL1, NXPE2, NXT1, NXT2, OBI1, OCEL1, OCRL, OGT, OMA1, OPN3, OPRL1, OR10AD1, OR52M1, ORC1, ORMDL3, OSBPL2, OSBPL8,
OSCAR, OSTF1, OTUD1, OTUD4, OTUD7B, OXA1L, OXNAD1, OXSR1, OXT, P2RX7, P2RY14, P4HA1, P4HA2, P4HB, PABPC1L, PACSIN1, PACSIN2, PAK2, PALM3, PALS1, PALS2, PAN3, PANX3, PAPSS2, PARL,
PARN, PARP14, PARP2, PARP6, PATZ1, PBRM1, PBX4, PBXIP1, PC, PCBD2, PCBP1, PCBP2, PCCB, PCDHB15, PCDHB18P, PCDHGC5, PCGF2, PCNX2, PCNX4, PDCD4, PDE6G, PDGFRB, PDIA3, PDIA6, PDK1,
PDPR, PDS5B, PDXP, PDZD11, PEAK1, PECR, PELI1, PES1, PEX11B, PEX11G, PEX16, PEX19, PEX5, PF4, PFDN5, PFKL, PFN2, PGAM1, PGAM5, PGD, PGGHG, PGRMC1, PHACTR4, PHAF1, PHB1,
PHB2, PHC1, PHF12, PHF20L1, PHF21A, PHF6, PHF8, PHGDH, PHIP, PHKA2, PHLDA2, PI16, PIERCE2, PIF1, PIGP, PIGQ, PIGV, PIGW, PIK3C3, PIK3CB, PIK3CG, PIK3R6, PIM1, PIM2, PIN1,
PIP5K1C, PISD, PITPNC1, PIWIL4, PJA1, PJA2, PKD1L3, PKD2L2, PKIG, PKN3, PKNOX1, PLA2G6, PLBD2, PLCG1, PLCL2, PLEKHA2, PLEKHA3, PLEKHA4, PLEKHA6, PLEKHA8, PLEKHB2, PLEKHF2, PLEKHG3, PLEKHS1, PLIN3,
PLN, PLOD3, PLPP1, PLRG1, PLXND1, PMAIP1, PMM2, PMVK, PNKP, PNLDC1, PNP, PNPLA8, POC1A, POC1B, PODN, PODXL, POGZ, POLE2, POLG2, POLL, POLR1D, POLR2H, POLR2I, POLR2K, POLRMT,
POP4, POU2F1, POU4F3, POU5F2, PPARD, PPCDC, PPFIA1, PPIL1, PPIP5K2, PPM1D, PPM1G, PPM1K, PPP1CB, PPP1R10, PPP1R14B, PPP1R15A, PPP1R16A, PPP1R35, PPP1R3F, PPP2CB, PPP2R1B, PPP2R5B, PPP2R5C, PPP2R5D, PPP2R5E,
PPP4R2, PPP4R3B, PPP6R2, PPTC7, PRDM1, PRELID3A, PRG3, PRKAA1, PRKACB, PRKAG1, PRKAR1A, PRKCD, PRKD2, PRP4K, PRPF19, PRPF3, PRPF38A, PRPF38B, PRPF39, PRPF4, PRPSAP2, PRR12, PRR13, PRRC1, PRRC2A,
PRSS43P, PRSS48, PRSS8, PSEN2, PSMA1, PSMA2, PSMA3, PSMB3, PSMB6, PSMC6, PSMD11, PSMD12, PSMD13, PSMD14, PSMD3, PSMD7, PSME3IP1, PSPC1, PSPH, PTBP3, PTCH1, PTGER3, PTK2, PTP4A1, PTP4A2,
PTPMT1, PTPN13, PTPN22, PTPRC, PTPRCAP, PTPRJ, PTRH2, PTTG1, PUM1, PUS1, PYCARD, PYCR3, PYGB, QKI, QNG1, QRICH1, QSOX2, QTRT1, RAB11B, RAB13, RAB1A, RAB21, RAB28, RAB38, RAB3D,
RAB42, RAB43, RAB4A, RAB5B, RAB6A, RAB9A, RACK1, RAD23B, RAD51, RAD51AP1, RAD51C, RAD9B, RADX, RALBP1, RALGAPA1, RALGPS1, RALY, RAMP2, RANBP1, RAP1B, RAP2A, RAP2B, RAP2C, RAPGEF6, RARA,
RASA3, RASD1, RASEF, RB1, RBCK1, RBL1, RBM11, RBM12B, RBM14, RBM27, RBM41, RBM45, RBM5, RBM8A, RBMS2, RBMX, RC3H1, RCAN3, RCBTB1, RCC1, RCC2, RCCD1, RCL1, RCN2, RCOR1,
RDH10, RDM1, REC8, RECQL, RECQL4, REEP4, RELL1, REPS2, RERE, REST, RETREG2, RETSAT, REX1BD, REXO2, RFC1, RFFL, RFT1, RFWD3, RFX2, RFX3, RGCC, RGS1, RHAG, RHBDD2, RHBDF2,
RHOBTB2, RHOT1, RIC1, RIIAD1, RILPL2, RIOK1, RLIM, RLN3, RMDN3, RMI1, RMND1, RNASE6, RNASEH2A, RNF10, RNF111, RNF114, RNF121, RNF125, RNF13, RNF135, RNF146, RNF166, RNF167, RNF169, RNF17,
RNF170, RNF181, RNF2, RNF25, RNF5, RNF6, RNF8, RNFT1, RNGTT, ROCK1, ROCK2, ROPN1L, RP9, RPA2, RPL10, RPL13, RPL23A, RPL24, RPL26, RPL27, RPL30, RPL35A, RPL36, RPL39, RPL3L,
RPL41, RPL5, RPL6, RPL7, RPLP1, RPP21, RPPH1, RPRD2, RPS10, RPS15A, RPS21, RPS26, RPS29, RPS6KA3, RPS6KB1, RPS6KB2, RPS8, RPTOR, RRM1, RRM2B, RRP1, RRP8, RS1, RSBN1L, RSPH9,
RSPRY1, RSRC2, RTF2, RTRAF, RUBCNL, RUNX1, RUNX3, RWDD3, RXFP3, RYBP, S100A4, S100PBP, S1PR1, S1PR5, SAE1, SAMD1, SAMD10, SAMD4B, SAMD9L, SAMHD1, SAMSN1, SANBR, SAP30, SAPCD2, SARAF,
SARM1, SAT1, SAXO5, SBDS, SBF1, SBNO2, SCAF11, SCAF8, SCAMP3, SCARA5, SCARB1, SCARNA17, SCD5, SCMH1, SCN3A, SCRN3, SDF4, SDSL, SEC11A, SEC14L1, SEC23A, SEC24C, SEC31A, SEC31B, SELENBP1,
SELENOT, SEMA3C, SEMA6C, SENP6, SENP8, SEPHS1, SEPHS2, SEPTIN1, SERF1A, SERINC3, SERPINB9, SERTAD1, SERTAD3, SESN2, SETD1B, SETD3, SETD6, SETD7, SETDB2, SETMAR, SFMBT1, SFPQ, SFT2D2, SFXN1, SFXN2,
SGK2, SGK3, SGMS1, SGO2, SH2B3, SH3BGRL, SH3BP5L, SH3KBP1, SH3TC2, SHLD2, SHMT1, SHPK, SHROOM3, SIAE, SIK2, SIMC1, SIN3A, SIPA1L1, SIRT3, SIRT4, SIT1, SIX6, SKIL, SLAMF1, SLC16A1,
SLC17A8, SLC18A1, SLC20A2, SLC22A4, SLC25A11, SLC25A14, SLC25A2, SLC25A20, SLC25A23, SLC25A3, SLC25A38, SLC25A43, SLC25A51, SLC26A10P, SLC2A3, SLC30A1, SLC30A5, SLC30A7, SLC35B1, SLC35B4, SLC35D2, SLC35F4, SLC38A2, SLC39A14, SLC39A2,
SLC39A6, SLC39A8, SLC43A1, SLC43A2, SLC44A5, SLC5A10, SLC5A3, SLC71A1, SLC7A11, SLC7A3, SLC7A5, SLC8B1, SLC9A1, SLC9A8, SLC9B1, SLFN5, SLK, SLMAP, SLU7, SLX1B, SLX4IP, SMAD7, SMAP1, SMARCC2, SMARCD2,
SMC4, SMCO1, SMG7, SMG9, SMIM13, SMIM19, SMIM3, SMPD1, SMS, SMTN, SMYD3, SNAI3, SNF8, SNHG5, SNORA2B, SNORA44, SNORA61, SNORA70, SNORC, SNORD15B, SNORD38A, SNORD52, SNORD55, SNORD68, SNORD7,
SNORD70, SNORD99, SNRNP70, SNTB2, SNX1, SNX15, SNX21, SNX29, SNX3, SNX9, SOAT1, SOCS2, SOD1, SORBS1, SOS2, SP1, SP3, SPA17, SPACA6, SPAG9, SPAST, SPATA2, SPATS1, SPECC1, SPG11,
SPG21, SPIN1, SPINK2, SPMIP3, SPP1, SPPL2A, SPR, SPRED1, SPRED2, SPRY4, SPRYD3, SPRYD4, SPSB3, SPTAN1, SPTBN1, SPTLC2, SPTSSA, SQOR, SRA1, SREBF1, SRFBP1, SRGN, SRM, SRPK2, SRRM1,
SRRM2, SRSF10, SRSF3, SRSF5, SRSF7, SS18L2, SSB, SSBP3, SSBP4, SSTR2, ST13, ST8SIA4, STAB1, STAG1, STAG2, STAM, STAM2, STARD6, STAT5A, STAT5B, STEEP1, STIM1, STIM2, STIP1, STK25,
STK32A, STK36, STK38, STK38L, STMN1, STMN2, STN1, STOML1, STRADA, STRN3, STT3A, STX11, STX16, STX1A, STX2, STX7, STXBP3, SUCO, SUGP2, SUMO1, SUMO2, SUPT16H, SUPT5H, SUSD6, SUZ12,
SWSAP1, SYAP1, SYNGR4, SYNJ1, TACC1, TACO1, TADA2A, TAF1, TAF12, TAF13, TAF1C, TAF1D, TAF4, TAF4B, TAF6, TAFA2, TAGLN2, TAL1, TALDO1, TANGO2, TANGO6, TARBP2, TARS3, TASL, TASOR,
TATDN1, TATDN2, TBC1D10A, TBC1D10B, TBC1D14, TBC1D24, TBC1D9B, TBCB, TBCC, TBL1XR1, TBL3, TBX15, TCEA2, TCEANC, TCEANC2, TCF12, TCOF1, TCP1, TCTN1, TDRD3, TDRP, TEAD2, TEC, TENT2, TENT5A,
TENT5D, TEP1, TERC, TERF2, TERF2IP, TEX14, TEX2, TEX30, TFAP4, TFG, TFR2, TFRC, TGFA, TGIF1, THAP3, THAP4, THBS3, THEMIS2, THOC2, THOC3, THRAP3, TIAL1, TIMCC, TMEM250, TMEM266,
TOGARAM1, TOGARAM2, TSLIG3A, UQCC4, UQCC5, USF3, UTP25, VEGFD, VIRMA, VMA22, VPS26C, YJU2, ZFTA

Gene set: ZNF384_MEL cell line_mm9_1
